Transcription factor: L3MBTL4 (L3MBTL histone methyl-lysine binding protein 4)
Species: Homo sapiens
Database: ChEA3 tissue library, hematopoietic
Content: genes co-expressed with the factor in samples of this tissue

Co-expressed genes (300):
RPL6P2, CTC-280C13.1, HIGD1AP9, ACVR1C, RPL13AP2, SGK3, AC013429.5, DIP2B, OR3A3, KCNIP2, RP11-479F13.1, RP3-468K18.6, CASP7, PEX5L, HLF, HIGD1AP16, FTOP1, GIMAP5, RP11-863K10.4, HIGD1AP1, FKBP1AP3, LONP2, CTB-161M19.1, RP11-566F5.1, RPL36P20,
AC092835.2, RP11-409K15.1, XPO5, NDUFA10, TM2D1, AC092646.1, HMGB1P7, GNAQP1, DND1P1, IQCH, RARS1P1, RPA2P3, CTD-2583A14.9, DPYD, FSBP, BACH1, EGR1, LRTM2, ARHGAP5, FAM90A12, HYDIN2, BBIP1, NPHP3, RAB14, SCML1,
EPGN, COL4A3, PLPBP, TXNP1, CCNB1IP1, TMEM50B, RABGAP1, PRXL2A, POLR1HASP, CYP4V2, RP11-82H13.2, XXBAC-BPG181B23.6, GSTM3P2, LRRC19, PARP4P3, POU2F1, RP11-641A6.5, RP11-115C21.4, ALK, SP110, MTND6P19, HTR2B, ANKRD54, RP11-115A14.1, AGO3,
PHKA2, CAMSAP2, ERCC5, ARHGEF6, TAF4B, USHBP1, TTBK2, ARL13A, RP11-356I18.1, HEATR4, KRT8P32, RP11-231E6.3, H3C6, TM4SF19, PCBD2, N4BP2L2, SSTR2, RP11-153M3.1, FRG1HP, ANKRD36B, HYPK, TTC33, PCDH9, RP1-3E10.2, BTBD19,
CDH7, C12orf71, RABL2A, CDH12P4, WDR82P1, TMSB4XP8, RP11-26J3.4, LDOC1, SLC29A4, SRPX2, DNAH7, TPTEP1, LEKR1, LIMCH1, INGX, RPL23AP87, FLJ42102, RP3-468K18.7, GNB5, GGT6, RFX2, RPL17P43, MOBP, MRPS21P7, NPFFR1,
GABARAPL3, TCF23, SYT10, ZFP2, AC002553.4, CDH12P2, CDC5L, DCAF1, ZDHHC11B, TSPAN10, EYS, SCAMP1, CYP4A11, SLC1A6, ADH4, ZNF773, RPLP0P2, PLA2G3, ABCA8, STMND1, TPTE2P2, RP11-473P24.2, CTD-2182N23.1, MAPDA, MRPS21P8,
PRODH, TNRC6B, ACOXL, HIGD1AP18, NECTIN4, FRA10AC1, MYH7B, RPL7P58, METTL21EP, MGAT4C, ASB18, PCDHB1, PROM1, SLC4A8, RAB36, KIT, ZNF90, SWT1, RP3-453I5.2, Z97634.3, MED22, RPA2, MOGAT3, ZNF681, ANKRD45,
SACK1E, GREB1L, TNNT2, CTD-2245F17.3, CHST5, RPS10P16, MKRN9P, LEP, CLN8, CES4A, CCN3, CAMK2B, TSLIG3C, TEFM, NSUN4, CCBE1, DCLRE1C, COPA, PRH1-PRR4, TRPV3, DIABLO, RP11-492D6.3, ZNF774, LYRM2, EED,
TACC2, LASP1NB, HNRNPA1P45, RP11-15G8.1, BORCS8, RPL21P75, IL5, AP4S1, YWHAQP5, HTR1D, CATSPERG, WTIP, ODAPH, SLC28A2, ZNF19, SCN3B, RP11-455G16.1, MMGT1, GLB1L3, C2orf92, LRRC49, CA5A, FLVCR1, TMEM213, AC114812.9,
PCDHB14, GTF2IRD1, GOLGA6L1, GSG1, RERG, HAMP, BMP7, PRR27, RP11-382D8.5, LL0XNC01-221F2.2, AK9, ZNF843, PLEKHD1, RP11-1081L13.3, DRAXIN, ADSS1, C10orf55, PDE4C, FGD5P1, TMEM52B, TFAP4, PTK6, RAD51B, REXO1L1P, CNOT6L,
GHR, SDHAP1, PPP1R1C, KNTC1, NCAPGP1, GDF7, SEC14L6, KSR2, CCNYL2, KRT8P45, SHH, ADAM29, MORN3, RP11-347C12.3, ZIM3, SPATA6L, ZNF660, RP1-34L19.1, CCDC40, IGHV3-29, UGT2A1, RP11-820K3.3, DDHD1, MARVELD3, ZNF75A,
RP5-961K14.2, PLA2G4C, SULT2A1, TRIM46, ONECUT3, UTP14A, PTPN9, SLC7A14, LYRM7, NPTXR, MAST1, KCTD19, AS3MT, EFCAB12, ARHGAP28, CYP2B7P, FRMPD1, FAM135B, ZNF713, CTD-2290C23.1, LINC03042, GAD2, RP13-198D9.4, ACER1, DFFB
